GO term: protein O-acetylglucosaminyltransferase activity
Species: Caenorhabditis elegans
Database: Gene Ontology annotations
Description: Catalysis of the reaction: UDP-N-acetyl-D-glucosamine + [protein]-L-serine = UDP + [protein]-3-O-(N-acetyl-D-glucosaminyl)-L-serine, or UDP-N-acetyl-D-glucosamine + [protein]-L-threonine = UDP + [protein]-3-O-(N-acetyl-D-glucosaminyl)-L-threonine.
Identifier: GO:0097363
Synonyms: O-GlcNAc transferase; O-linked N-acetylglucosaminyltransferase; OGTase; protein O-GlcNAc transferase activity; UDP-N-acetyl-D-glucosamine:protein-O-beta-N-acetyl-D-glucosaminyl transferase
Parent terms: is a acetylglucosaminyltransferase activity; is a catalytic activity, acting on a protein
Aspect: molecular function
Evidence codes: IBA biological aspect of ancestor; IEA electronic annotation; IMP mutant phenotype

Genes annotated directly (2):
- H12D21.10 (EGF domain-specific O-linked N-acetylglucosamine transferase;Heparan N-sulfatase): enables, IEA; IBA
- ogt-1 (UDP-N-acetylglucosamine--peptide N-acetylglucosaminyltransferase;protein O-GlcNAc transferase): enables, IMP PMID:16051707; IMP PMID:24706800; IEA; IBA
